Disease: 46, XX Disorders of Sex Development
Species: Homo sapiens
Database: DisGeNET, all sources
UMLS: C2936403
Class: Congenital Abnormality

Score 0.3 or more (1):
NR3C1

Score below 0.1, mostly text-mined (5):
SRY, SOX9, NR5A1, MYRF, CYP19A1
